# antennal segment 2

Organism: Drosophila melanogaster
Source: FlyBase phenotype annotations (phenotypic class, or the anatomical structure affected)

Genes whose perturbation gives this phenotype (2):
- Dll (Distal-less): Dll<3> PMID:28305467
- hth (homothorax): hth<P1-Δ15> (somatic clone) PMID:9450936; hth<Meis1-P2> (somatic clone) PMID:9450936
